Organism: Homo sapiens
Source: DGIdb

Targets (10):
- ALDH1A1 (aldehyde dehydrogenase 1 family member A1): DTC
- KDM4E (lysine demethylase 4E): DTC
- CYP2C9 (cytochrome P450 family 2 subfamily C member 9): DTC
- CYP1A2 (cytochrome P450 family 1 subfamily A member 2): DTC
- MPHOSPH8 (M-phase phosphoprotein 8): DTC
- POLH (DNA polymerase eta): DTC
- HSD17B10 (hydroxysteroid 17-beta dehydrogenase 10): DTC
- HPGD (15-hydroxyprostaglandin dehydrogenase): DTC
- EHMT2 (euchromatic histone lysine methyltransferase 2): DTC
- HIF1A (hypoxia inducible factor 1 subunit alpha): DTC

Compound: AG-34
